BL8287 (TOR1AIP1)
Homo sapiens, Harmonizome dataset NURSA Protein Complexes

Set type: protein complex
Association: protein-protein complex associations by identification of protein in complex recovered using IP-MS
Measurement: protein complex by immuno-precipitation followed by mass spectrometry

Genes (168):
ACTC1, ACTG1, ACTG2, ACTN4, AFG2A, AFG2B, AHNAK2, AIRIM, ALDOA, AMOTL2, ANXA1, ANXA2, ATAD2, ATR, C3, CAD, CALML3, CALML5, CAPG, CAPN1, CASP14, CCAR2, CCT5, CCT8, CLTC,
CLTCL1, CSTA, CSTB, CTSD, CUEDC2, CUL2, DAB2IP, DDB1, DDX17, DDX19A, DDX3Y, DDX5, DNAH1, DNAJA1, DSC3, DSG1, DSP, DYNC1H1, ECI2, EEF1A1, EEF1A2, EEF1D, EIF4A2, EIF4A3, ENO1,
EPRS1, FASN, FBXO45, FCHSD2, FGG, FHL3, FLG, FN1, FTH1, GAPDH, GCN1, GMIP, H2BC10, H4C1, HLTF, HNRNPK, HNRNPM, HNRNPU, HSP90AA1, HSP90AB1, HSPA1B, HSPA1L, HSPA2, HSPA5, HSPA6,
HSPA8, HSPB1, IARS1, IQGAP1, JUP, KANK2, KARS1, KIF1C, KPNB1, LCP1, LDHA, LMNA, LYZ, MAP4K4, MARS1, MATR3, MDN1, MYH9, NCOA3, NDRG1, NPM1, P4HB, PAK4, PAK6, PCBP1,
PDCD10, PFKP, PFN1, PGK1, PLOD1, PLOD3, PLP2, PLXNB3, POLDIP3, PPIA, PRDM5, PRDX1, PRPF19, PSMB6, PSMC1, RAB14, RAB2A, RAB5C, RARS1, RFC3, RPL10A, RPL3, RPL7, RPL8, RPS4X,
RUVBL1, RUVBL2, RYR1, S100A7, S100A9, SAR1A, SEC16A, SERPINB13, SERPINB3, SERPINB4, SFN, SFPQ, SH3BGRL3, SMARCE1, SNRNP200, SQSTM1, SYNGAP1, TBC1D15, TJP1, TJP2, TOP2A, TOR1AIP1, TPM3, TRAF4, TRMT6,
TTC1, TUBA1C, TUBA3E, TUBAL3, TUBB, TUBB1, TUBB2A, TUBB4B, TUBB6, UBA52, VCP, VIM, VPS4B, VWF, WRNIP1, YWHAZ, ZNF138, ZNF438
